# phosphatidylserine exposure on blood platelet

Organism: Macaca mulatta
Source: Gene Ontology annotations
Aspect: biological process
Evidence codes: IEA electronic annotation

A phospholipid scrambling process that results in the appearance of phosphatidylserine on the surface of activated blood platelets, and triggers the clotting system.

Genes annotated directly (1):
- ANO6 (anoctamin 6): involved in, IEA

Identifier: GO:0097045
Parent terms: is a plasma membrane phospholipid scrambling; is a positive regulation of blood coagulation
